Organism: Homo sapiens
Source: Enrichr library DGIdb Drug Targets 2024
Set type: protein targets of a drug or compound
Resource: https://dgidb.org/

Genes (19):
- ABCC1 (ATP binding cassette subfamily C member 1 (ABCC1 blood group))
- ABCC2 (ATP binding cassette subfamily C member 2)
- ABCC3 (ATP binding cassette subfamily C member 3)
- ABCC4 (ATP binding cassette subfamily C member 4 (PEL blood group))
- ABCG2 (ATP binding cassette subfamily G member 2 (JR blood group))
- CHPT1 (choline phosphotransferase 1)
- CMPK1 (cytidine/uridine monophosphate kinase 1)
- DCK (deoxycytidine kinase)
- ERVW-4 (endogenous retrovirus group W member 4)
- HLA-B (major histocompatibility complex, class I, B)
- MMP1 (matrix metallopeptidase 1)
- NME1 (NME/NM23 nucleoside diphosphate kinase 1)
- NT5C (5', 3'-nucleotidase, cytosolic)
- OCA2 (OCA2 melanosomal transmembrane protein)
- PCYT1A (phosphate cytidylyltransferase 1A, choline)
- PCYT2 (phosphate cytidylyltransferase 2, ethanolamine)
- PGK1 (phosphoglycerate kinase 1)
- PTH (parathyroid hormone)
- SLC22A3 (solute carrier family 22 member 3)

Gene list: LAMIVUDINE
